GO term: plasma membrane (part 3 of 5)
Species: Arabidopsis thaliana
Database: Gene Ontology annotations
Description: The membrane surrounding a cell that separates the cell from its external environment. It consists of a phospholipid bilayer and associated proteins.
Identifier: GO:0005886
Synonyms: cell membrane; cellular membrane; cytoplasmic membrane; plasmalemma
Parent terms: is a membrane; part of cell periphery
Child terms with annotated genes: plasmodesmatal desmotubule (5); plasmodesmatal plasma membrane (1); external side of plasma membrane (4); cytoplasmic side of plasma membrane (28); lateral plasma membrane (6); extrinsic component of plasma membrane (12); plasma membrane region (43); plasma membrane protein complex (28)
Aspect: cellular component
Evidence codes: EXP inferred from experiment; HDA high-throughput direct assay; IBA biological aspect of ancestor; IDA direct assay; IEA electronic annotation; IGI genetic interaction; IMP mutant phenotype; IPI physical interaction; ISM sequence model; ISS sequence or structural similarity; NAS non-traceable author statement; TAS traceable author statement

Genes annotated directly, continued:
- CBL7: is active in, IBA | located in, IDA PMID:30962395
- CBL9 (calcineurin B-like protein 9): is active in, IBA | located in, IDA PMID:17092313; HDA PMID:17644812; IDA PMID:17922773; IEA; 1 more
- CBSX3: located in, HDA PMID:28887381
- CCD1: located in, HDA PMID:17644812
- CCoAOMT1: located in, HDA PMID:28887381
- CCR1: located in, HDA PMID:17644812; HDA PMID:28887381
- CDC48: located in, HDA PMID:17644812; IEA; ISM
- CDEF1: located in, HDA PMID:28887381
- CDG1: is active in, IBA | located in, IDA PMID:21855796; IEA
- CDL1: is active in, IBA | located in, IDA PMID:21855796; IEA
- CDPK19: is active in, IBA | located in, HDA PMID:14506206; IEA; ISM
- CDPK6: located in, HDA PMID:16618929; HDA PMID:22923678
- CDT1: is active in, IBA | located in, IDA PMID:29272523; ISS; IEA
- CEN2: located in, HDA PMID:17644812; HDA PMID:22923678
- CER3 (Fatty acid hydroxylase superfamily): located in, HDA PMID:16618929
- CERK1 (chitin elicitor receptor kinase 1): is active in, IBA | located in, IDA PMID:18042724; IDA PMID:24750441; IDA PMID:27679653; IEA
- CESA1: is active in, IBA | located in, HDA PMID:14506206; IEA; ISM
- CESA2: is active in, IBA | located in, TAS PMID:10330464; IEA; ISM
- CESA5 (cellulose synthase 5): is active in, IBA | located in, TAS PMID:10330464; HDA PMID:14506206; IEA; ISM
- CESA6: is active in, IBA | located in, TAS PMID:10330464; IDA PMID:16627697; IDA PMID:20616083; IEA; 1 more
- CESA9: is active in, IBA | located in, TAS PMID:10330464; IEA; ISM
- CEV1 (Cellulose synthase family protein): is active in, IBA | located in, TAS PMID:10330464; HDA PMID:14506206; IEA; ISM
- CI51 (51 kDa subunit of complex I): located in, HDA PMID:28887381
- CIB22: located in, HDA PMID:28887381
- cICDH: located in, HDA PMID:17644812
- CIP1: located in, IDA PMID:27372427; IEA
- CIPK1: located in, IDA PMID:17092313; ISM
- CKI1: is active in, IBA | located in, IDA PMID:19622803; IEA
- CLV1: located in, EXP PMID:19933383; IDA PMID:21051944; IDA PMID:29581511; EXP PMID:33909893; 2 more
- CLV2: is active in, IBA | located in, EXP PMID:19933383; IDA PMID:21051944; IDA PMID:27229734; IDA PMID:28607033; 2 more
- CML38 (calmodulin-like 38): located in, IDA PMID:34618046
- CNGC1 (cyclic nucleotide gated channel 1): is active in, IBA | located in, IDA PMID:16317039; IEA
- CNGC12: is active in, IBA | located in, IDA PMID:18643993; IEA
- CNGC14: is active in, IBA | located in, IDA PMID:28286297; IEA
- CNGC15: located in, IPI with NRT1.1 PMID:33601051; IEA
- CNGC17: is active in, IBA | located in, EXP PMID:26071421; IEA
- CNGC18: is active in, IBA | located in, EXP PMID:17726111; EXP PMID:24121288; IEA
- CNGC19: is active in, IBA | located in, IDA PMID:31076540; IEA
- CNGC5: located in, IDA PMID:24019428; IEA
- CNGC6: located in, IDA PMID:24019428; IEA
- CNGC7: located in, IDA PMID:23424627; IEA
- COB: is active in, IBA | located in, IDA PMID:15849274; ISM
- COBL10: located in, EXP PMID:23384085; IMP PMID:24963069; IDA PMID:27872247; IEA; 1 more
- COBL11: located in, EXP PMID:23384085; IEA; ISM
- COBL2: is active in, IBA | located in, HDA PMID:14517339; IEA; ISM
- COBL7 (COBRA-like protein-7 precursor): is active in, IBA | located in, IDA PMID:12805588; IEA; ISM
- COPT2: is active in, IBA | located in, HDA PMID:14517339
- COPT6: is active in, IDA PMID:23766354; IBA
- COR413-PM1 (cold regulated 413 plasma membrane 1): located in, ISS PMID:12746512
- COR413-PM2: located in, IEA; ISS PMID:12746512
- COW1: located in, IDA PMID:15728190; IEA
- CPK13: is active in, IBA | located in, HDA PMID:14506206; HDA PMID:17644812; IEA; ISM
- CPK16: located in, IDA PMID:21219905; IEA; ISM
- CPK17: located in, IDA PMID:19392698; ISM
- CPK21: located in, HDA PMID:17644812; HDA PMID:22923678; IEA; ISM
- CPK24: is active in, IBA | located in, IDA PMID:23449501; ISM
- CPK26: located in, HDA PMID:28887381; ISM
- CPK27: located in, HDA PMID:22923678; ISM
- CPK28 (calcium-dependent protein kinase 28): located in, IDA PMID:39673241; IEA; ISM
- CPK29: located in, HDA PMID:16618929; HDA PMID:22923678; ISM
- CPK32: is active in, IBA | located in, HDA PMID:14506206; ISM
- CPK33: located in, HDA PMID:22923678; EXP PMID:26662273; IEA; ISM
- CPK34: located in, IDA PMID:19392698; ISM
- CPK5: located in, HDA PMID:28887381; ISM | part of, IDA PMID:23609608
- CPK7: is active in, IBA | located in, HDA PMID:17644812; IEA; ISM
- CPK9: located in, HDA PMID:14506206; HDA PMID:22923678; IEA; ISM
- CPSRP54: located in, HDA PMID:28887381
- CR4: is active in, IBA | located in, IDA PMID:15772284; IEA
- CRK2 (cysteine-rich RLK (RECEPTOR-like protein kinase) 2): located in, IDA PMID:31118265; IDA PMID:32034035; ISM
- CRK36: is active in, IBA | located in, IDA PMID:22225700; IEA
- CRK6: is active in, IBA | located in, IDA PMID:18215111
- CRLK1: is active in, IBA | located in, IDA PMID:20026608; IDA PMID:20724845; IEA
- CRN: is active in, IBA | located in, HDA PMID:14506206; IDA PMID:19843317; EXP PMID:19933383; IDA PMID:21051944; 4 more
- CSDP1: located in, HDA PMID:28887381
- CSI1 (binding protein): is active in, IBA | located in, HDA PMID:17644812; EXP PMID:20616083; IDA PMID:22190487; IDA PMID:22294619; 3 more
- CSLD3: is active in, IBA | located in, HDA PMID:14506206
- CST: is active in, IBA | located in, HDA PMID:14506206; IDA PMID:21219905; IDA PMID:21628627; IEA
- CTL2: located in, IDA PMID:21124849
- CVL1: located in, IDA PMID:21677096; IEA
- CW14: located in, HDA PMID:14506206
- CYP706A2: located in, HDA PMID:17644812
- CYP77B1: located in, HDA PMID:22923678
- CYP83B1: located in, HDA PMID:28887381
- CYP96A13: located in, HDA PMID:28887381
- CYS1: located in, HDA PMID:17644812
- D2HGDH: located in, HDA PMID:28887381
- D6PK: is active in, IBA | located in, EXP PMID:19168677; IDA PMID:27251533; IDA PMID:33705718; IEA
- DEK1 (calpain-type cysteine protease family): located in, HDA PMID:14506206; IDA PMID:17933905; IDA PMID:18952779; IEA
- DELTA-TIP: located in, HDA PMID:15060130; HDA PMID:17644812
- DER1: located in, HDA PMID:28887381
- DET3 (vacuolar ATP synthase subunit C (VATC) / V-ATPase C subunit / vacuolar proton pump C subunit (DET3)): located in, IDA PMID:10617574; HDA PMID:17644812
- DHAR1: located in, HDA PMID:17644812
- DHAR2: located in, HDA PMID:17644812
- DHS2: located in, HDA PMID:28887381
- DJ1A: located in, HDA PMID:17644812
- DL1: is active in, IBA | located in, HDA PMID:16618929; IDA PMID:20231465; HDA PMID:22923678; IDA PMID:27251533; 2 more
- DL1C: located in, HDA PMID:16618929; IDA PMID:18502847; HDA PMID:22923678
- DL1E (DYNAMIN-like 1E): located in, HDA PMID:16618929; HDA PMID:22923678
- DL3 (dynamin-like 3): located in, HDA PMID:14506206; HDA PMID:17644812; IDA PMID:20231465; HDA PMID:22923678; 2 more
- DNF: is active in, IBA | located in, IDA PMID:20435904
- DRP3A: located in, HDA PMID:28887381
- DRP3B: located in, HDA PMID:17644812
- DTX1: located in, IDA PMID:11739388; IEA
- DUR3: is active in, IBA | located in, IDA PMID:17672841; IEA
- E13L3: located in, HDA PMID:14517339; IEA; ISM
- EBP: located in, IDA PMID:15159625; IEA
- EDA9: located in, HDA PMID:28887381
- EDR1 (Protein kinase superfamily protein): located in, IDA PMID:25747881; IEA
- EDR2: located in, IDA PMID:17612410; IEA
- eEF-1Bb1: located in, IDA PMID:22272350
- EHD1: is active in, IBA | located in, EXP PMID:18547399; IEA; ISM
- EHD2: is active in, IBA | located in, IDA PMID:18547399; EXP PMID:19936242; IEA; ISM
- EIF2 ALPHA: located in, HDA PMID:28887381
- EIF3G2: located in, HDA PMID:28887381
- EIF3K: located in, HDA PMID:28887381
- EIF4A-2: located in, HDA PMID:17644812
- EIR1: is active in, IBA | located in, IDA PMID:19004783; IDA PMID:19223973; EXP PMID:20439545; IDA PMID:33705718; 1 more
- ELI3-1: located in, HDA PMID:28887381
- ELI3-2: located in, HDA PMID:28887381
- EMB1075: located in, IDA PMID:22489147
- emb1187: located in, IDA PMID:25966764
- EMB1674: located in, IDA PMID:22840520
- EMB1923: located in, HDA PMID:28887381
- EMB2107: located in, HDA PMID:28887381
- emb2726: located in, HDA PMID:28887381
- EMB2730: located in, HDA PMID:28887381
- EMB2754: located in, HDA PMID:28887381
- EMB3010: located in, HDA PMID:28887381
- ENODL1: is active in, IBA | located in, HDA PMID:17644812; IEA; ISM
- ENODL13: is active in, IBA | located in, IDA PMID:12805588; HDA PMID:17644812; IEA
- ENODL14: is active in, IBA | located in, IDA PMID:12805588; HDA PMID:17644812; HDA PMID:22923678; IEA
- ENODL15: is active in, IBA | located in, HDA PMID:17644812; HDA PMID:22923678; EXP PMID:27524487; HDA PMID:28887381; 1 more
- ENODL17: is active in, IBA | located in, HDA PMID:14517339; HDA PMID:22923678; IEA
- ENODL2: is active in, IBA | located in, IDA PMID:12805588; HDA PMID:16618929; IEA; ISM
- ENODL9 (early nodulin-like protein 9): is active in, IBA | located in, EXP PMID:17293437; IEA
- ENP: is active in, IBA | located in, HDA PMID:17644812; IDA PMID:21490067; IDA PMID:33705718; IEA
- ENT6 (equilibrative nucleoside transporter 6): is active in, IBA | located in, HDA PMID:14506206; IDA PMID:15228386; IEA
- ER: located in, EXP PMID:22241782; IDA PMID:26203655; NAS PMID:8624444; IEA; 1 more
- ERD14: located in, HDA PMID:22923678
- ERD4: is active in, IBA | located in, HDA PMID:16618929; HDA PMID:17644812; HDA PMID:22923678
- ERD7: is active in, IBA | located in, HDA PMID:14506206
- ERL1: located in, NAS PMID:14985254; EXP PMID:22241782; IEA; ISM
- EXO70A1: located in, HDA PMID:17644812; IDA PMID:23163883; IDA PMID:32699172; IEA
- EXO70B1: located in, IDA PMID:35249253; IEA
- EXO70B2: located in, HDA PMID:17644812
- EXO70E2: located in, IDA PMID:21193573; IEA
- EXO84B: located in, HDA PMID:17644812; IDA PMID:27803190; IEA
- FAAH: located in, IDA PMID:18643971; IEA
- FAD6: located in, HDA PMID:28887381
- FAD8: located in, HDA PMID:28887381
- FAH1: located in, HDA PMID:28887381
- FAR1: located in, HDA PMID:22923678
- FBA2: located in, HDA PMID:28887381
- FBA6: located in, HDA PMID:17644812
- FBA8: located in, HDA PMID:17644812
- FEI1: is active in, IBA | located in, IDA PMID:38531848; IEA
- FEI2: is active in, IBA | located in, IDA PMID:19017745; IDA PMID:38531848; IEA
- FER: is active in, IBA | located in, HDA PMID:14506206; HDA PMID:17644812; IDA PMID:17673660; HDA PMID:22923678; 2 more
- FER1: located in, HDA PMID:28887381
- FH4: colocalizes with, IDA PMID:29937351 | located in, IEA
- FIB4: located in, HDA PMID:16618929; HDA PMID:22923678
- FLA1: is active in, IBA | located in, IDA PMID:12805588; HDA PMID:16618929; HDA PMID:17644812; HDA PMID:22923678; 1 more
- FLA10: is active in, IBA | located in, IDA PMID:12805588; HDA PMID:16618929; HDA PMID:17644812; HDA PMID:22923678; 2 more
- FLA11: is active in, IBA | located in, IDA PMID:21124849; IEA
- FLA12: is active in, IBA | located in, HDA PMID:17644812; IDA PMID:21124849; IDA PMID:34862967; IEA
- FLA13: is active in, IBA | located in, HDA PMID:14506206; HDA PMID:14517339; HDA PMID:17644812; IEA
- FLA2: is active in, IBA | located in, HDA PMID:14517339; HDA PMID:16618929; HDA PMID:17644812; HDA PMID:22923678; 1 more
- FLA7: is active in, IBA | located in, IDA PMID:12805588; HDA PMID:16618929; HDA PMID:22923678; IEA
- FLA8: is active in, IBA | located in, IDA PMID:12805588; HDA PMID:16618929; HDA PMID:17644812; HDA PMID:22923678; 1 more
- FLA9: is active in, IBA | located in, HDA PMID:14517339; HDA PMID:17644812; IEA
- FLDH (NAD(P)-binding Rossmann-fold superfamily protein): located in, HDA PMID:17644812; HDA PMID:28887381
- FLOT1 (SPFH/Band 7/PHB domain-containing membrane-associated protein family): is active in, IBA | located in, IDA PMID:22589463; ISS; IEA
- FLR1: located in, IDA; IEA
- FLS2: is active in, IBA | located in, IDA; HDA PMID:17644812; EXP PMID:24923602; EXP PMID:32404997; 2 more
- FOP1: is active in, IBA | located in, IDA PMID:23314942; IEA
- FP6 (farnesylated protein 6): located in, HDA PMID:17644812; EXP PMID:18823312; HDA PMID:28887381; IEA
- FQR1: located in, HDA PMID:15060130; HDA PMID:17644812; HDA PMID:22923678; IEA
- FRO2: is active in, IBA | located in, IDA PMID:16813577; IEA; ISM
- FRO6: is active in, IBA | located in, IDA PMID:18647837; IEA; ISM
- FSD1: located in, HDA PMID:15060130; HDA PMID:17644812; IEA
- GAPC1: located in, HDA PMID:17644812
- GAPC2: located in, HDA PMID:15060130
- GB2: located in, HDA PMID:28887381; IEA
- GCP2: located in, IDA PMID:17714428
- GCR1: is active in, IBA | located in, NAS PMID:15155892; IDA PMID:15181210; IEA; ISM
- GDH2: located in, HDA PMID:28887381
- GEX1: is active in, IBA | located in, IDA PMID:21831199; IEA
- GEX3 (gamete-expressed 3): is active in, IBA | located in, IDA PMID:19825564; IDA PMID:42093154; IEA
- GG1: is active in, IBA | located in, IDA PMID:17158913; EXP PMID:17220359; HDA PMID:17644812; HDA PMID:22923678; 1 more
- GGP1: located in, HDA PMID:28887381
- GGT2: is active in, IBA | located in, IDA PMID:11891265
- GH9A1: located in, HDA PMID:14506206; IEA
- GH9B7: located in, HDA PMID:22923678
- GHR1: is active in, IBA | located in, IDA PMID:22730405; EXP PMID:30361234; IEA; ISM
- GILP: located in, IDA PMID:21526181; IEA
- GlcNAc1pUT1: located in, HDA PMID:17644812
- GLDP1: located in, HDA PMID:28887381
- GLN1.3: located in, HDA PMID:17644812
- GLP9: located in, ISS PMID:9869400
- GLR3.3: is active in, IBA | located in, EXP PMID:23590882; ISS; IEA; ISM
- GLR3.4: is active in, IBA | located in, IDA PMID:15864638; IDA PMID:21110940; IDA PMID:22447719; EXP PMID:23590882; 2 more
- GLTP1: located in, HDA PMID:17644812
- GLU1: located in, HDA PMID:28887381
- GLUR2: is active in, IBA | located in, EXP PMID:23590882; ISS; IEA; ISM
- GLYI4: is active in, IBA | located in, IDA PMID:31652571; IEA
- GN: located in, IDA PMID:21118984; IDA PMID:30362633; IEA
- GORK (gated outwardly-rectifying K+ channel): is active in, IDA PMID:31832048; IBA
- GP ALPHA 1: located in, IDA PMID:14500984; HDA PMID:16618929; IDA PMID:17158913; HDA PMID:17644812; 3 more
- GPCR: is active in, IBA | located in, IDA PMID:17347412
- GPK1 (glyoxysomal protein kinase 1): located in, HDA PMID:14506206; EXP PMID:15308754; IEA
- GPX2: located in, HDA PMID:22923678
- GPX5: located in, HDA PMID:15060130; HDA PMID:17644812; IEA
- GPX6: located in, HDA PMID:15060130; HDA PMID:17644812
- GPX7: located in, HDA PMID:28887381
- GRF1: located in, HDA PMID:17644812
- GRF3: located in, HDA PMID:17644812
- GRF5: located in, HDA PMID:17644812
- GRF6: located in, IDA PMID:15592873; IDA PMID:28344081; HDA PMID:28887381; IEA
- GRF7: located in, HDA PMID:17644812
- GRF9: located in, HDA PMID:17644812
- GRP2 (glycine rich protein 2): located in, HDA PMID:17644812; HDA PMID:28887381
- GRXC2: located in, HDA PMID:17644812
- GSL05: is active in, IBA | located in, HDA PMID:16618929; HDA PMID:22923678; IEA
- GSL10: is active in, IBA | located in, HDA PMID:16618929; HDA PMID:17644812; HDA PMID:22923678; IEA
- GSL12: is active in, IBA | located in, HDA PMID:14506206; HDA PMID:22923678; IEA
- GSL8: is active in, IBA | located in, HDA PMID:17644812; HDA PMID:22923678; IEA
- GSO1: is active in, IBA | located in, IDA PMID:25233277; IEA; ISM
- GSR 1: located in, HDA PMID:17644812
- GSTF10: located in, HDA PMID:17644812
- GSTF2: located in, IDA PMID:8290582
- GSTF9 (glutathione S-transferase PHI 9): located in, HDA PMID:17644812
- GSTL3: located in, HDA PMID:28887381
- GSTU19: located in, HDA PMID:17644812
- GSTU5: located in, HDA PMID:17644812
- GTG1: located in, TAS PMID:19135895; IEA
- GTG2: located in, TAS PMID:19135895; IEA
- GTR1: is active in, IBA | located in, HDA PMID:14506206; EXP PMID:15308754; HDA PMID:17644812; IDA PMID:22864417; 1 more
- GTR2: is active in, IBA | located in, IDA PMID:22864417; IEA
- GUS2: located in, HDA PMID:28887381
- HA1: is active in, IBA | located in, HDA PMID:14506206; HDA PMID:15060130; HDA PMID:16618929; HDA PMID:17644812; 4 more
- HA11 (H[+]-ATPase 11): is active in, IBA | located in, HDA PMID:16618929; HDA PMID:22923678; ISM
- HA2: is active in, IBA | located in, IDA PMID:10593986; EXP PMID:10995773; HDA PMID:14506206; HDA PMID:16618929; 9 more
- HA3: is active in, IBA | located in, HDA PMID:14506206; HDA PMID:17644812; HDA PMID:22923678; IDA PMID:8718619; 2 more
- HA4 (H[+]-ATPase 4): is active in, IBA | located in, HDA PMID:14506206; HDA PMID:16618929; HDA PMID:17644812; HDA PMID:22923678; 2 more
- HA6: is active in, IBA | located in, HDA PMID:17644812; ISM
- HA8: is active in, IBA | located in, HDA PMID:14506206; ISM
- HA9: is active in, IBA | located in, ISM; ISS PMID:8180619
- HAE: is active in, IBA | located in, IDA PMID:10640280; IEA; ISM
- HAP2: located in, EXP PMID:16378100; IDA PMID:17079265; EXP PMID:23180860; IDA PMID:28137780; 1 more
- HB1: located in, HDA PMID:17644812
- HCF164: located in, HDA PMID:28887381; ISM
- HCF244: located in, HDA PMID:28887381
- HD2C: located in, HDA PMID:28887381
- HDR: located in, HDA PMID:28887381
- HEMC: located in, HDA PMID:28887381
- HERK1: is active in, IBA | located in, HDA PMID:14506206; HDA PMID:17644812; IDA PMID:19383785; HDA PMID:22923678; 1 more
- HEXO2: is active in, IBA | located in, IDA PMID:17644627; IEA
- HEXO3: is active in, IBA | located in, IDA PMID:17644627; IEA
- HIPL2: located in, IDA PMID:12805588; IEA; ISM
- HIPP27: located in, HDA PMID:17644812
- HIR1: located in, HDA PMID:15060130; HDA PMID:17644812; IDA PMID:39477937; IEA
- HIR2: located in, HDA PMID:15060130; HDA PMID:17644812; HDA PMID:22923678; IDA PMID:42107120; 1 more
- HIS4: located in, HDA PMID:17644812
- HIT3: located in, HDA PMID:17644812
- HK2: is active in, IBA | located in, ISS
- HK3: is active in, IBA | located in, IDA PMID:16407152; ISS; IEA
- HK5: is active in, IBA | located in, IDA PMID:18560512; IEA
- HKT1: is active in, IBA | located in, IDA PMID:16359386; IEA
- HLECRK: is active in, IBA | located in, IDA PMID:10350082; IDA PMID:22346749; IEA
- HMA1: located in, HDA PMID:28887381
- HMA2: located in, IDA PMID:15100400; IEA; ISM
- HMA4: located in, TAS PMID:15670847; ISM
- HOG1: located in, HDA PMID:17644812
- HOL1: located in, HDA PMID:17644812
- HS1: located in, HDA PMID:17644812
- HSC70-1: located in, HDA PMID:17644812
- HSP70 (heat shock protein 70): located in, HDA PMID:17644812
- Hsp70-15: located in, HDA PMID:17644812
- Hsp70-2: located in, HDA PMID:17644812
- HSP81-3: is active in, IBA | located in, HDA PMID:17644812
- HSP90.1: is active in, IBA | located in, HDA PMID:17644812
- HT1: located in, IDA PMID:25599916; IEA
- IBS1 (Protein kinase superfamily protein): located in, HDA PMID:14506206
- ICR1: is active in, IBA | located in, IDA PMID:17493810; EXP PMID:20098722; IEA; ISM
- IDH-V: located in, HDA PMID:28887381
- IDH1: located in, HDA PMID:28887381
- IMK2: located in, HDA PMID:14506206; HDA PMID:16618929; HDA PMID:17644812; HDA PMID:22923678; 1 more
- INT2: located in, IDA PMID:20230529; IEA
- INT4: located in, IDA PMID:16603666; IDA PMID:22253225; IEA
- IOS1: is active in, IBA | located in, IDA PMID:27317676; IEA
- iPGAM1: located in, HDA PMID:17644812
- IPK2a: located in, IDA PMID:15618435; IEA
- IQD12: located in, EXP PMID:28115582; IEA
- IQD13 (IQ-domain 13): is active in, IBA | located in, EXP PMID:28115582; IDA PMID:28803875; IEA
- IQD14: is active in, IBA | located in, EXP PMID:28115582; IEA
- iqd15: located in, EXP PMID:28115582; IEA
- IQD16: is active in, IBA | located in, IDA PMID:28115582; IEA
- iqd17: located in, EXP PMID:28115582; IEA
- IQD18 (IQ-domain 18): located in, EXP PMID:28115582; IEA
- IQD19: located in, EXP PMID:28115582; IEA
- iqd2 (IQ-domain 2): located in, HDA PMID:14506206; HDA PMID:28887381
- IQD20: is active in, IBA | located in, IDA PMID:28115582; IEA
- iqd21: is active in, IBA | located in, EXP PMID:28115582; IDA PMID:36263896; IEA
- IQD22: located in, EXP PMID:28115582; IEA
- IQD23 (IQ-domain 23): located in, EXP PMID:28115582; IEA
- IQD24: located in, EXP PMID:28115582; IEA
- IQD25: located in, EXP PMID:28115582; IEA
- IQD26: located in, EXP PMID:28115582; IEA
- IQD29 (IQ-domain 29): located in, EXP PMID:28115582; IEA
- IQD31: located in, EXP PMID:28115582; IEA
- iqd32: located in, HDA PMID:14506206; HDA PMID:17644812
- IQD5 (IQ-domain 5): located in, HDA PMID:14506206
- IQD6: located in, EXP PMID:28115582; IEA
- IREG1 (iron regulated 1): located in, IDA PMID:19861554; ISM
- IRT1: is active in, IBA | located in, IDA PMID:21628566; EXP PMID:24843126; IEA
- IRT3 (iron regulated transporter 3): is active in, IBA | located in, IDA PMID:19210716; ISM
- IRX1: is active in, IBA | located in, TAS PMID:11148295; IEA; ISM
- IRX3: is active in, IBA | located in, TAS PMID:10330464; IDA PMID:26450210; EXP PMID:27387950; IEA; 1 more
- IRX6: is active in, IBA | located in, IDA PMID:21124849; IEA; ISM
- ITN1: is active in, IBA | located in, IDA PMID:18643991; IDA PMID:22664102; IEA
- J3: located in, HDA PMID:17644812; IDA PMID:20418496
- JASON: is active in, IDA PMID:28922756
- JAZ6 (jasmonate-zim-domain protein 6): located in, IDA PMID:24204266; IEA
- KAB1: located in, HDA PMID:17644812
- KAC1: located in, IDA PMID:16461285; HDA PMID:17644812; HDA PMID:28887381; IEA
- KAC2: located in, IDA PMID:20418504; IEA
- KAK: located in, HDA PMID:28887381
- KAPP: located in, IDA PMID:12101128; IDA PMID:9294234; IEA
- KAT1: is active in, IBA | located in, IDA PMID:16531497; IDA PMID:17683934; IDA PMID:9368418; IDA PMID:9707551
- KAT3: is active in, IBA | located in, IDA PMID:17976154
- Kin3: is active in, IBA | located in, IDA PMID:21219905; IEA
- KOB1: located in, IDA PMID:12215501; IEA
- KT1: is active in, IBA | located in, TAS PMID:11500563; IEA
- KT2: is active in, IBA | located in, HDA PMID:14506206; IEA
- KUP11: is active in, IBA | located in, HDA PMID:14506206; IEA
- KUP7: is active in, IBA | located in, IDA PMID:26851373; IEA
- LAG1: located in, HDA PMID:14506206
- LAP2: located in, HDA PMID:28887381
- LARP1c: located in, HDA PMID:28887381
- LAX1: is active in, IBA | located in, HDA PMID:28887381; IEA; ISM
- LAZ1 (organic solute transporter ostalpha protein (DUF300)): located in, EXP PMID:20830211; IEA
- LCR69: located in, HDA PMID:17644812
- LecRK-I.9: is active in, IBA | located in, IDA PMID:16361528; EXP PMID:21483488; EXP PMID:25301072; ISS; 1 more
- LECRKA4.1: is active in, IBA | located in, IDA PMID:18987212; IEA
- LEJ1: located in, HDA PMID:28887381
- LHCB4.1: located in, HDA PMID:28887381
- LLG1: is active in, IBA | located in, IDA PMID:26052747; IEA; ISM
- LLG3: is active in, IBA | located in, IDA PMID:31541739; ISS; IEA
- LOG2: located in, IDA PMID:22291198; IEA
- LOG8 (Putative lysine decarboxylase family protein): located in, HDA PMID:28887381
- LOH2: located in, HDA PMID:14506206
- LOS1: located in, HDA PMID:17644812
- LOS2: located in, HDA PMID:17644812
- LOV1: located in, IDA PMID:23087001
- LOX6: located in, HDA PMID:22923678
- LP1 (lipid transfer protein 1): located in, HDA PMID:22923678
- LPLAT1: located in, HDA PMID:17644812
- LPP3: located in, HDA PMID:15060130; HDA PMID:17644812
- LRE: is active in, IBA | located in, IDA PMID:19028964; EXP PMID:27081182; IEA; ISM
- LTP2: located in, HDA PMID:16618929
- LTPG1: is active in, IBA | located in, IDA PMID:12805588; HDA PMID:16618929; HDA PMID:17644812; IDA PMID:19321705; 5 more
- LTPG2: is active in, IBA | located in, IDA PMID:22891199; ISS; IEA; ISM
- LYK2: is active in, IBA | located in, IDA PMID:34558681; IEA
- LYK3: is active in, IBA | located in, IDA PMID:24639336; IEA
- LYK4: is active in, IBA | located in, IDA PMID:22744984; IEA
- LYK5: is active in, IBA | located in, IDA PMID:34558681; IEA
- LYM1: is active in, IBA | located in, IDA PMID:12805588; HDA PMID:17644812; IEA
- LYM2: located in, IDA PMID:12805588; HDA PMID:17644812; HDA PMID:22923678; IEA
- LYM3: is active in, IBA | located in, HDA PMID:14517339; HDA PMID:17644812; IDA PMID:22106285; IEA
- LysoPL2 (lysophospholipase 2): located in, IDA PMID:20345607; IEA
- MAF4: located in, HDA PMID:14506206
- MAKR1: is active in, IBA | located in, IDA PMID:26296798; IEA
- MAKR5: located in, IDA PMID:27354416; IEA
- MAMI: is active in, IBA | located in, IDA PMID:9300811; ISM
- maMYB: located in, HDA PMID:14506206
- MAN6 (Glycosyl hydrolase superfamily protein): located in, IDA PMID:37978883
- MAP18 (microtubule-associated protein 18): located in, HDA PMID:15060130; IDA PMID:20061304; IDA PMID:23445487; IDA PMID:30604455; 1 more
- MAPKKK5 (mitogen-activated protein kinase kinase kinase 5): located in, IDA PMID:27679653; IEA
- MAPKKK6: located in, ISS; IEA; ISM
- MAPKKK7 (mitogen-activated protein kinase kinase kinase 7): located in, IDA PMID:16965555; IEA
- MC4: located in, HDA PMID:17644812
- MCA2: is active in, IBA | located in, IDA PMID:20097794; IEA
- MCCB: located in, HDA PMID:28887381
- MEE59: located in, HDA PMID:28887381
- MEKK1: located in, IDA PMID:20724845; IEA
- MES14: located in, HDA PMID:14506206; HDA PMID:17644812
- MES5: located in, IDA PMID:35474139
- MGD1: located in, HDA PMID:28887381
- MGT5: located in, IDA PMID:26478267
- MGT9 (magnesium transporter 9): located in, IDA PMID:26478267
- MKK2: located in, HDA PMID:28887381
- MKP2: located in, HDA PMID:17644812
- MLO1: located in, HDA PMID:14506206; HDA PMID:15060130; IEA
- MLO12: located in, TAS PMID:16525893
- MLO2: located in, TAS PMID:16525893; ISS PMID:16525893
- MLO5: located in, IDA PMID:32055051
- MLO6: located in, TAS PMID:16525893
- MLO7: located in, IDA PMID:21071669; IEA
- MLO8: located in, HDA PMID:14506206
- MLO9: located in, IDA PMID:32055051
- MMP: located in, IDA PMID:28832648; IEA
- MOB1-like: located in, IDA PMID:26685188; IDA PMID:26942722; IEA
- MPK12: located in, EXP PMID:27923039; IEA
- MRB1: is active in, IBA | located in, IDA PMID:19200151
- MS2: located in, HDA PMID:17644812
- MSBP1: located in, IDA PMID:15608331; HDA PMID:17644812; IEA
- MSH2 (MUTS homolog 2): located in, HDA PMID:14506206
- MSL10: is active in, IBA | located in, HDA PMID:14506206; IDA PMID:18485707; IEA
- MSL4: is active in, IBA | located in, HDA PMID:14506206; IEA
- MSL6: is active in, IBA | located in, HDA PMID:14506206; IEA
- MSL9: is active in, IBA | located in, IDA PMID:18485707; IEA
- MSS1: located in, HDA PMID:14506206; IDA PMID:22041897; HDA PMID:22923678; IEA
- mtHsc70-1: located in, HDA PMID:28887381
- MTHSC70-2: located in, HDA PMID:28887381
- MTN1: located in, HDA PMID:17644812; HDA PMID:28887381
- MTO2: located in, HDA PMID:28887381
- MTO3: located in, HDA PMID:17644812
- NAC003: located in, IDA PMID:31660587
- NAC004: located in, IDA PMID:42177619
- NAC005: located in, IDA PMID:26178734
- NAC048: located in, IDA PMID:42177619
- NAC053: located in, IDA
- NAC062: located in, IDA PMID:19947982; IEA
- NAC069: located in, IDA PMID:21450938
- NAC6: located in, IDA PMID:42177619
- NADP-ME2: located in, HDA PMID:17644812; HDA PMID:28887381
- NAK: is active in, IBA | located in, HDA PMID:28887381; IEA
- NAT12: is active in, IBA | located in, HDA PMID:14506206; IDA PMID:25135661; IEA
- NAT7: located in, HDA PMID:14506206; IEA
- NAXT1: is active in, IBA | located in, IDA PMID:17993627; IEA
- NCRK: is active in, IBA | located in, IDA PMID:18088316; IDA PMID:21124849; IEA
- NDC1: located in, HDA PMID:28887381
- NdhM: located in, HDA PMID:28887381
- NDPK1: located in, HDA PMID:17644812
- NDR1: is active in, IBA | located in, IDA PMID:15447649; IDA PMID:21398259; TAS PMID:9395402; IEA
- NET1A (Kinase interacting (KIP1-like) family protein): is active in, IBA | located in, IDA PMID:22840520; IEA
- NET1C (Kinase interacting (KIP1-like) family protein): is active in, IBA | located in, HDA PMID:14506206
- NET3C: located in, EXP PMID:24909329; IEA
- NFD1: located in, HDA PMID:28887381
- NHL3: is active in, IBA | located in, IDA PMID:12913158; HDA PMID:16618929; HDA PMID:17644812; HDA PMID:22923678; 2 more
